fatty acid transport (GO:0015908)
Drosophila melanogaster, FlyEnrichr library GO Biological Process GeneRIF Predicted zscore

Set type: genes predicted for the term from their co-expression with genes already linked to it

Genes (49):
Arr2 bdl beta-Spec Cad96Ca Cds CG17919 crc Culd dally Egfr Esyt2 Fbxl4 fng Idgf4 if inaD jar Kank loqs Lpin ltl modSP mxt Ncc69 nec
Nep4 ninaB ninaC Pcyt2 Pdh PKD Pkn qsm repo retinin Rh5 sano sas sick Sidpn so SPE stmA t trp tsl vari wit wnd
